# mmu-miR-344-3p

Organism: Mus musculus
Source: RegNetwork

Targets (134):
- Ahcyl2 (S-adenosylhomocysteine hydrolase-like 2)
- Akap10 (A kinase anchor protein 10)
- Alg13 (asparagine-linked glycosylation 13)
- Appl1 (adaptor protein, phosphotyrosine interaction, PH domain and leucine zipper containing 1)
- Arhgap21 (Rho GTPase activating protein 21)
- Arih2 (ariadne RBR E3 ubiquitin protein ligase 2)
- Atg101 (autophagy related 101)
- AW146154 (expressed sequence AW146154)
- B4galt2 (UDP-Gal:betaGlcNAc beta 1,4- galactosyltransferase, polypeptide 2)
- Bcl6b (B cell CLL/lymphoma 6, member B)
- Bfsp1 (beaded filament structural protein 1, in lens-CP94)
- Bhlhb9 (basic helix-loop-helix domain containing, class B9)
- Bhmt2 (betaine-homocysteine methyltransferase 2)
- Btf3 (basic transcription factor 3)
- Btf3l4 (basic transcription factor 3-like 4)
- Cbx4 (chromobox 4)
- Ccdc160 (coiled-coil domain containing 160)
- Cd320 (CD320 antigen)
- Cd53 (CD53 antigen)
- Cdipt (CDP-diacylglycerol--inositol 3-phosphatidyltransferase)
- Chchd3 (coiled-coil-helix-coiled-coil-helix domain containing 3)
- Cks1b (CDC28 protein kinase 1b)
- Cnga2 (cyclic nucleotide gated channel alpha 2)
- Cnga4 (cyclic nucleotide gated channel alpha 4)
- Col4a4 (collagen, type IV, alpha 4)
- Col6a4 (collagen, type VI, alpha 4)
- Cops4 (COP9 signalosome subunit 4)
- Creb1 (cAMP responsive element binding protein 1)
- Csf3 (colony stimulating factor 3 (granulocyte))
- Csmd3 (CUB and Sushi multiple domains 3)
- Ctsf (cathepsin F)
- Cystm1 (cysteine-rich transmembrane module containing 1)
- Ddit4 (DNA-damage-inducible transcript 4)
- Ddx4 (DEAD box helicase 4)
- Dip2c (disco interacting protein 2 homolog C)
- Dpyd (dihydropyrimidine dehydrogenase)
- Dusp16 (dual specificity phosphatase 16)
- Dusp6 (dual specificity phosphatase 6)
- Ebf4 (early B cell factor 4)
- Efnb3 (ephrin B3)
- Ell3 (elongation factor RNA polymerase II-like 3)
- Epb41l5 (erythrocyte membrane protein band 4.1 like 5)
- Esrrg (estrogen-related receptor gamma)
- Fam229b (family with sequence similarity 229, member B)
- Fam81a (family with sequence similarity 81, member A)
- Fbxw2 (F-box and WD-40 domain protein 2)
- Ftdc1 (ferritin domain containing 1)
- Gad1 (glutamate decarboxylase 1)
- Gapvd1 (GTPase activating protein and VPS9 domains 1)
- Gckr (glucokinase regulatory protein)
- Gm13749 (predicted gene 13749)
- Gnrhr (gonadotropin releasing hormone receptor)
- Gprc5c (G protein-coupled receptor, family C, group 5, member C)
- H2al1k (H2A histone family member L1K)
- Hcfc2 (host cell factor C2)
- Hnrnpab (heterogeneous nuclear ribonucleoprotein A/B)
- Hnrnpr (heterogeneous nuclear ribonucleoprotein R)
- Hs6st2 (heparan sulfate 6-O-sulfotransferase 2)
- Ilf3 (interleukin enhancer binding factor 3)
- Itgb1 (integrin beta 1 (fibronectin receptor beta))
- Jarid2 (jumonji and AT-rich interaction domain containing 2)
- Kcne4 (potassium voltage-gated channel, Isk-related subfamily, gene 4)
- Kdm3a (lysine (K)-specific demethylase 3A)
- Ky (kyphoscoliosis peptidase)
- Lhx9 (LIM homeobox protein 9)
- Limch1 (LIM and calponin homology domains 1)
- Lysmd4 (LysM, putative peptidoglycan-binding, domain containing 4)
- Maf1 (MAF1 homolog, negative regulator of RNA polymerase III)
- Map2 (microtubule-associated protein 2)
- Map2k4 (mitogen-activated protein kinase kinase 4)
- Mark1 (MAP/microtubule affinity regulating kinase 1)
- Mbnl1 (muscleblind like splicing regulator 1)
- Med19 (mediator complex subunit 19)
- Mex3c (mex3 RNA binding family member C)
- Mfap3 (microfibrillar-associated protein 3)
- Mllt10 (myeloid/lymphoid or mixed-lineage leukemia; translocated to, 10)
- Mtmr10 (myotubularin related protein 10)
- Nxt2 (nuclear transport factor 2-like export factor 2)
- Olfm1 (olfactomedin 1)
- Onecut2 (one cut domain, family member 2)
- Osr2 (odd-skipped related 2)
- Otx2 (orthodenticle homeobox 2)
- P2ry1 (purinergic receptor P2Y, G-protein coupled 1)
- Pcnx3 (pecanex homolog 3)
- Pfkm (phosphofructokinase, muscle)
- Phf23 (PHD finger protein 23)
- Phip (pleckstrin homology domain interacting protein)
- Pou2f3 (POU domain, class 2, transcription factor 3)
- Ppp1r18 (protein phosphatase 1, regulatory subunit 18)
- Pramel39-ps (PRAME like 39, pseudogene)
- Prkcq (protein kinase C, theta)
- Pskh1 (protein serine kinase H1)
- Ptp4a2 (protein tyrosine phosphatase 4a2)
- Ptpru (protein tyrosine phosphatase receptor type U)
- Racgap1 (Rac GTPase-activating protein 1)
- Rad23b (RAD23 homolog B, nucleotide excision repair protein)
- Rfx6 (regulatory factor X, 6)
- Scgb3a2 (secretoglobin, family 3A, member 2)
- Scml2 (Scm polycomb group protein like 2)
- Sec24b (SEC24 homolog B, COPII coat complex component)
- Siah2 (siah E3 ubiquitin protein ligase 2)
- Sir2l1 (SIR2 antiphage like 1)
- Slc16a10 (solute carrier family 16 (monocarboxylic acid transporters), member 10)
- Slc31a1 (solute carrier family 31, member 1)
- Slc4a4 (solute carrier family 4 (anion exchanger), member 4)
- Slc6a4 (solute carrier family 6 (neurotransmitter transporter, serotonin), member 4)
- Snhg11 (small nucleolar RNA host gene 11)
- Sohlh2 (spermatogenesis and oogenesis specific basic helix-loop-helix 2)
- Sp8 (trans-acting transcription factor 8)
- Sprr2i (small proline-rich protein 2I)
- Sugp2 (SURP and G patch domain containing 2)
- Taok1 (TAO kinase 1)
- Tbc1d4 (TBC1 domain family, member 4)
- Tdrd9 (tudor domain containing 9)
- Tfe3 (transcription factor E3)
- Tmem98 (transmembrane protein 98)
- Tmub1 (transmembrane and ubiquitin-like domain containing 1)
- Tnf (tumor necrosis factor)
- Uba2 (ubiquitin-like modifier activating enzyme 2)
- Ubald1 (UBA-like domain containing 1)
- Ubap1 (ubiquitin-associated protein 1)
- Ube2g1 (ubiquitin-conjugating enzyme E2G 1)
- Ubr1 (ubiquitin protein ligase E3 component n-recognin 1)
- Uggt1 (UDP-glucose glycoprotein glucosyltransferase 1)
- Unc119 (unc-119 lipid binding chaperone)
- Usp6nl (USP6 N-terminal like)
- Vps25 (vacuolar protein sorting 25)
- Vps35 (VPS35 retromer complex component)
- Xdh (xanthine dehydrogenase)
- Zbtb39 (zinc finger and BTB domain containing 39)
- Zbtb4 (zinc finger and BTB domain containing 4)
- Zdhhc17 (zinc finger, DHHC domain containing 17)
- Zic3 (zinc finger protein of the cerebellum 3)
- Zmym2 (zinc finger, MYM-type 2)
